# metathoracic v'es3 neuron

Organism: Drosophila melanogaster
Source: FlyBase phenotype annotations (phenotypic class, or the anatomical structure affected)

V'es3 neuron of the metathoracic segment. It is located dorsal to the v'esB neuron.

Genes whose perturbation gives this phenotype (1):
- Poxn (Pox neuro): Poxn<70> PMID:11277402

Identifier: FBbt:00002170
Parent terms: is a metathoracic neuron; is a v'es3 neuron; is a metathoracic posterior fascicle neuron
